purine-nucleoside phosphorylase activity
Drosophila melanogaster, Gene Ontology annotations

Catalysis of the reaction: purine nucleoside + phosphate = purine + alpha-D-ribose 1-phosphate.

Identifier: GO:0004731
Parent terms: is a pentosyltransferase activity
Child terms with annotated genes: S-methyl-5-thioadenosine phosphorylase activity (2); guanosine phosphorylase activity (1)
Aspect: molecular function
Evidence codes: IBA biological aspect of ancestor; IEA electronic annotation

Genes annotated directly (3):
- CG16758 (uncharacterized protein): enables, IEA; IBA
- CG18128 (uncharacterized protein): enables, IEA; IBA
- CG31115 (uncharacterized protein): enables, IEA

Further genes annotated to more specific terms (1):
- Mtap (Methylthioadenosine phosphorylase)
